Organism: Mus musculus
Source: CellMarker 2.0
Tissue: Skin
Condition: normal

Marker genes (9):
- NEUROPILIN (NRP1): experiment (PMID 32453712)
- Foxp3 (forkhead box P3): experiment (PMID 32453712)
- Prf1 (perforin 1 (pore forming protein)): experiment (PMID 32453712)
- Tigit (T cell immunoreceptor with Ig and ITIM domains): experiment (PMID 32453712)
- CD25 (Il2RA): experiment (PMID 32453712)
- HELIOS (IKZF2): experiment (PMID 32453712)
- GITR (TNFRSF18): experiment (PMID 32453712)
- Gzmb (granzyme B): experiment (PMID 32453712)
- Ctla4 (cytotoxic T-lymphocyte-associated protein 4): experiment (PMID 32453712)

Cell type: Regulatory T (Treg) cell, Skin
Papers: A transcriptomic map of murine and human alopecia areata. JCI insight 2020 (PMID 32453712)
